Relations of Homo sapiens SLC7A1 in curated interaction databases, through Pathway Commons

SLC7A1 interacts with ACKR2 (BioGRID) [PMID 33961781]; ACP2 (IntAct/BioGRID) [PMID 28514442]; ADGRB3 (IntAct/BioGRID) [PMID 32296183]; AGPAT3 (IntAct/BioGRID) [PMID 28514442, 33961781]; AGPAT4 (IntAct/BioGRID) [PMID 28514442, 33961781]; ALG11 (BioGRID) [PMID 33961781]; APOA2 (IntAct/BioGRID) [PMID 32296183]; APP (BioGRID) [PMID 21832049]; AQP6 (IntAct/BioGRID) [PMID 32296183]; ARF6 (BioGRID) [PMID 34079125]; ARL13B (BioGRID) [PMID 33961781]; ATP6V0C (IntAct/BioGRID) [PMID 32296183]; B3GAT1 (BioGRID) [PMID 34079125]; BAG3 (BioGRID) [PMID 23824909]; BCAP31 (BioGRID) [PMID 34079125]; BCAR1 (BioGRID) [PMID 33001583]; BCL2L13 (IntAct/BioGRID) [PMID 28514442, 33961781]; C8A (IntAct/BioGRID) [PMID 32296183]; CA14 (BioGRID) [PMID 33961781]; CBLIF (IntAct/BioGRID) [PMID 32296183]; CCL4 (IntAct/BioGRID) [PMID 32296183]; CCL4L1 (IntAct/BioGRID) [PMID 32296183]; CCL4L2 (IntAct/BioGRID) [PMID 32296183]; CCNF (BioGRID) [PMID 36114006]; CD27 (BioGRID) [PMID 33961781].
SLC7A1 interacts with CD40 (IntAct/BioGRID) [PMID 32296183]; CD70 (BioGRID) [PMID 33961781]; CD79A (IntAct/BioGRID) [PMID 32296183]; CDC42 (BioGRID) [PMID 31871319]; CDIPT (IntAct/BioGRID) [PMID 32296183]; CERS4 (IntAct/BioGRID) [PMID 32296183]; CERS6 (BioGRID) [PMID 33961781]; CFTR (IntAct) [PMID 36012204]; CKAP4 (IntAct/BioGRID) [PMID 28514442, 33961781]; CMTM2 (IntAct/BioGRID) [PMID 32296183]; CMTM4 (IntAct/BioGRID) [PMID 28514442]; COMT (IntAct/BioGRID) [PMID 32296183]; CREB3L1 (IntAct/BioGRID) [PMID 32296183]; CYB5R1 (IntAct/BioGRID) [PMID 28514442, 33961781]; DGAT1 (IntAct/BioGRID) [PMID 28514442, 33961781]; DIRAS3 (BioGRID) [PMID 34079125]; ELAVL1 (BioGRID) [PMID 19322201]; ELOVL4 (IntAct/BioGRID) [PMID 28514442, 33961781]; ELOVL5 (IntAct/BioGRID) [PMID 28514442, 33961781]; EMC6 (IntAct/BioGRID) [PMID 32296183]; FAM241B (IntAct/BioGRID) [PMID 32296183]; FATE1 (IntAct/BioGRID) [PMID 25416956, 32296183]; FCER1G (BioGRID) [PMID 32296183]; FITM2 (IntAct/BioGRID) [PMID 28514442, 33961781]; FKRP (IntAct/BioGRID) [PMID 28514442, 33961781].
SLC7A1 interacts with FLVCR1 (IntAct/BioGRID) [PMID 28514442, 33961781]; GALNT15 (IntAct/BioGRID) [PMID 32296183]; GET1 (IntAct/BioGRID) [PMID 32296183]; GHITM (IntAct/BioGRID) [PMID 28514442, 33961781]; GLB1 (IntAct/BioGRID) [PMID 32296183]; GNPAT (IntAct/BioGRID) [PMID 28514442]; GOLM1 (IntAct/BioGRID) [PMID 28514442, 33961781]; GPR152 (IntAct/BioGRID) [PMID 32296183]; GPR182 (BioGRID) [PMID 33961781]; GPR45 (BioGRID) [PMID 33961781]; GPR55 (BioGRID) [PMID 33961781]; GPR89A (IntAct/BioGRID) [PMID 28514442, 33961781]; GPR89B (BioGRID) [PMID 28514442, 33961781]; GPRC5C (IntAct/BioGRID) [PMID 28514442]; HERPUD2 (IntAct/BioGRID) [PMID 32296183]; HNRNPL (BioGRID) [PMID 28611215]; HRAS (IntAct/BioGRID) [PMID 30194290]; HS2ST1 (IntAct/BioGRID) [PMID 28514442, 33961781]; HSD3B7 (BioGRID) [PMID 34079125]; KCNJ2 (IntAct) [PMID 32541000]; KRAS (IntAct/BioGRID) [PMID 30194290, 34079125]; LAMP2 (BioGRID) [PMID 34079125]; LAMP3 (BioGRID) [PMID 34079125]; LAMTOR1 (BioGRID) [PMID 34079125]; LEMD2 (IntAct/BioGRID) [PMID 28514442, 33961781].
SLC7A1 interacts with LEPROT (IntAct/BioGRID) [PMID 32296183]; LEPROTL1 (IntAct/BioGRID) [PMID 32296183]; LGALS9 (BioGRID) [PMID 33961781]; LGALS9C (BioGRID) [PMID 33961781]; LMBR1L (BioGRID) [PMID 31073040]; LMNA (BioGRID) [PMID 24623722]; LNPK (IntAct/BioGRID) [PMID 28514442]; MAPK6 (IntAct/BioGRID) [PMID 26972000]; MARCKS (BioGRID) [PMID 34079125]; MAVS (IntAct/BioGRID) [PMID 28514442, 33961781]; MAX (BIND) [PMID 12808131]; MBOAT7 (IntAct/BioGRID) [PMID 28514442, 33961781]; MFF (IntAct/BioGRID) [PMID 32296183]; MFSD4A (BioGRID) [PMID 33961781]; MFSD8 (BioGRID) [PMID 33961781]; MGARP (BioGRID) [PMID 33961781]; MGAT5 (IntAct/BioGRID) [PMID 28514442, 33961781]; MGST3 (IntAct/BioGRID) [PMID 32296183]; MS4A13 (IntAct/BioGRID) [PMID 32296183]; MTCH2 (IntAct/BioGRID) [PMID 28514442, 33961781]; MYC (BIND) [PMID 12808131]; NAT14 (IntAct/BioGRID) [PMID 28514442, 33961781]; NCR3LG1 (BioGRID) [PMID 33961781]; NDC1 (IntAct/BioGRID) [PMID 28514442]; NRAS (IntAct/BioGRID) [PMID 30194290].
SLC7A1 interacts with NUCB2 (BioGRID) [PMID 32296183]; ORMDL3 (IntAct/BioGRID) [PMID 32296183]; PARL (IntAct/BioGRID) [PMID 28514442, 33961781]; PDCD1LG2 (IntAct/BioGRID) [PMID 32296183]; PIGW (IntAct/BioGRID) [PMID 28514442, 33961781]; PMAIP1 (BioGRID) [PMID 32913203]; PNLIPRP1 (IntAct/BioGRID) [PMID 32296183]; PRAF2 (IntAct/BioGRID) [PMID 28514442]; PSCA (BioGRID) [PMID 32296183]; PTAFR (BioGRID) [PMID 33961781]; PTPN9 (IntAct/BioGRID) [PMID 32296183]; RAB2A (BioGRID) [PMID 34079125]; RAB35 (BioGRID) [PMID 34079125]; RAB4A (BioGRID) [PMID 34079125, 37232246]; RAB5C (BioGRID) [PMID 34079125]; RAC1 (BioGRID) [PMID 31871319]; RAC2 (BioGRID) [PMID 31871319]; RAC3 (IntAct/BioGRID) [PMID 28514442, 31871319, 33961781]; RHOA (BioGRID) [PMID 31871319]; RHOB (BioGRID) [PMID 31871319, 34079125]; RHOC (BioGRID) [PMID 31871319]; RHOD (BioGRID) [PMID 31871319]; RHOF (BioGRID) [PMID 31871319]; RHOG (BioGRID) [PMID 31871319]; RHOH (BioGRID) [PMID 31871319].
SLC7A1 interacts with RHOJ (BioGRID) [PMID 31871319]; RHOV (BioGRID) [PMID 31871319]; RMDN3 (BioGRID) [PMID 33961781]; RNF144A (IntAct/BioGRID) [PMID 32296183]; RNF4 (BioGRID) [PMID 29180619]; RPN1 (BioGRID) [PMID 34079125]; SACM1L (IntAct/BioGRID) [PMID 32296183]; SCN3B (IntAct/BioGRID) [PMID 32296183]; SEC23A (IntAct/BioGRID) [PMID 32296183]; SEC62 (BioGRID) [PMID 34079125]; SGPP1 (IntAct/BioGRID) [PMID 28514442, 33961781]; SLC10A6 (IntAct/BioGRID) [PMID 32296183]; SLC18A2 (IntAct/BioGRID) [PMID 32296183]; SLC19A2 (IntAct/BioGRID) [PMID 28514442, 33961781]; SLC22A18 (IntAct/BioGRID) [PMID 28514442]; SLC2A1 (BioGRID) [PMID 33961781]; SLC30A2 (IntAct/BioGRID) [PMID 32296183]; SLC33A1 (IntAct/BioGRID) [PMID 26496610]; SLC35B2 (IntAct/BioGRID) [PMID 28514442, 33961781]; SLC39A1 (IntAct/BioGRID) [PMID 28514442]; SLC39A2 (IntAct/BioGRID) [PMID 32296183]; SLC39A9 (IntAct/BioGRID) [PMID 32296183]; SLC52A1 (IntAct/BioGRID) [PMID 32296183]; SMCO4 (IntAct/BioGRID) [PMID 32296183]; SPOP (BioGRID) [PMID 33209975].
SLC7A1 interacts with SPPL2B (BioGRID) [PMID 33961781]; ST6GAL2 (IntAct/BioGRID) [PMID 32296183]; STIM1 (IntAct/BioGRID) [PMID 32296183]; STX12 (IntAct/BioGRID) [PMID 28514442, 33961781]; STX4 (IntAct/BioGRID) [PMID 28514442, 33961781]; STX7 (BioGRID) [PMID 34079125]; SYNGR1 (BioGRID) [PMID 33961781]; SYNGR2 (IntAct/BioGRID) [PMID 28514442, 33961781]; TGFBR2 (BioGRID) [PMID 28443643]; TIMM29 (IntAct/BioGRID) [PMID 28514442]; TMBIM6 (IntAct/BioGRID) [PMID 32296183]; TMEM11 (IntAct/BioGRID) [PMID 28514442, 33961781]; TMEM120B (IntAct/BioGRID) [PMID 28514442, 33961781]; TMEM14A (IntAct/BioGRID) [PMID 32296183]; TMEM17 (IntAct/BioGRID) [PMID 26638075]; TMEM184A (BioGRID) [PMID 33961781]; TMEM186 (IntAct/BioGRID) [PMID 28514442, 33961781]; TMEM19 (IntAct/BioGRID) [PMID 32296183]; TMEM223 (IntAct/BioGRID) [PMID 28514442, 33961781]; TMEM237 (IntAct/BioGRID) [PMID 32296183]; TMEM268 (IntAct/BioGRID) [PMID 28514442]; TMEM41B (BioGRID) [PMID 30352685]; TMT1A (IntAct/BioGRID) [PMID 28514442]; TOP3B (BioGRID) [PMID 35748872]; TP53 (BioGRID) [PMID 32807901].
SLC7A1 interacts with TPST2 (BioGRID) [PMID 33961781]; TRARG1 (BioGRID) [PMID 32296183]; TRIM67 (BioGRID) [PMID 36215168]; TSPAN15 (IntAct/BioGRID) [PMID 28514442, 33961781]; TSPO2 (IntAct/BioGRID) [PMID 32296183]; TVP23C (IntAct/BioGRID) [PMID 28514442, 33961781]; UBXN8 (BioGRID) [PMID 26389662]; VIPR1 (BioGRID) [PMID 33961781]; VIRMA (BioGRID) [PMID 29507755]; VSTM1 (BioGRID) [PMID 33961781]; YIPF4 (IntAct/BioGRID) [PMID 28514442, 32296183]; YIPF6 (IntAct/BioGRID) [PMID 28514442, 33961781]; ZDHHC21 (IntAct/BioGRID) [PMID 28514442]; ZDHHC9 (IntAct/BioGRID) [PMID 28514442]; ZRANB1 (BioGRID) [PMID 35944360].